microRNA set: Breast Neoplasms
Species: Homo sapiens
Database: miEAA, MNDR precursor

microRNAs (551):
hsa-mir-1285-2, hsa-mir-431, hsa-mir-147b, hsa-mir-18a, hsa-mir-589, hsa-mir-451b, hsa-mir-124-2, hsa-mir-181b-1, hsa-mir-193b, hsa-mir-3130-1, hsa-mir-133b, hsa-mir-518c, hsa-mir-718, hsa-mir-519e, hsa-mir-210, hsa-mir-454, hsa-mir-1245b, hsa-mir-663a, hsa-mir-28, hsa-mir-621, hsa-mir-612, hsa-let-7i, hsa-mir-1246, hsa-mir-330, hsa-mir-297,
hsa-mir-516a-2, hsa-mir-767, hsa-mir-514a-2, hsa-mir-575, hsa-mir-520c, hsa-mir-550a-3, hsa-mir-1234, hsa-mir-105-2, hsa-mir-503, hsa-mir-125b-1, hsa-mir-4306, hsa-mir-371a, hsa-mir-483, hsa-mir-376a-1, hsa-mir-548c, hsa-mir-521-1, hsa-mir-211, hsa-mir-608, hsa-mir-506, hsa-mir-101-2, hsa-mir-27b, hsa-mir-550b-1, hsa-mir-197, hsa-mir-571, hsa-mir-374a,
hsa-mir-425, hsa-mir-20a, hsa-mir-299, hsa-mir-135a-2, hsa-mir-526a-2, hsa-mir-138-2, hsa-mir-598, hsa-mir-545, hsa-mir-1827, hsa-mir-505, hsa-mir-551a, hsa-mir-711, hsa-mir-500b, hsa-mir-17, hsa-mir-517c, hsa-mir-422a, hsa-mir-129-1, hsa-mir-509-1, hsa-mir-103a-1, hsa-mir-107, hsa-mir-601, hsa-mir-766, hsa-mir-302d, hsa-mir-149, hsa-mir-296,
hsa-mir-1299, hsa-mir-519c, hsa-mir-550a-2, hsa-mir-602, hsa-mir-382, hsa-let-7c, hsa-mir-941-4, hsa-mir-497, hsa-mir-629, hsa-mir-383, hsa-mir-302a, hsa-mir-151a, hsa-mir-659, hsa-mir-194-1, hsa-mir-633, hsa-mir-23b, hsa-mir-504, hsa-mir-548a-3, hsa-mir-518b, hsa-mir-130a, hsa-mir-449a, hsa-let-7e, hsa-mir-183, hsa-mir-106a, hsa-mir-320e,
hsa-mir-572, hsa-mir-328, hsa-mir-9-3, hsa-mir-599, hsa-mir-124-3, hsa-mir-526a-1, hsa-mir-181c, hsa-mir-103b-1, hsa-mir-519a-2, hsa-mir-658, hsa-mir-300, hsa-mir-657, hsa-mir-199a-1, hsa-mir-370, hsa-mir-208b, hsa-mir-320d-2, hsa-mir-141, hsa-mir-625, hsa-mir-125a, hsa-mir-610, hsa-mir-301a, hsa-mir-758, hsa-mir-30a, hsa-mir-34b, hsa-mir-450b,
hsa-mir-550a-1, hsa-mir-642a, hsa-mir-518a-2, hsa-let-7f-2, hsa-mir-1-1, hsa-mir-450a-1, hsa-mir-365a, hsa-mir-590, hsa-mir-1266, hsa-mir-513c, hsa-mir-605, hsa-mir-569, hsa-mir-521-2, hsa-mir-133a-2, hsa-mir-452, hsa-mir-27a, hsa-mir-515-2, hsa-mir-381, hsa-mir-29c, hsa-mir-498, hsa-mir-1202, hsa-mir-124-1, hsa-mir-378g, hsa-mir-331, hsa-mir-134,
hsa-mir-378a, hsa-mir-433, hsa-mir-146b, hsa-mir-98, hsa-mir-33a, hsa-mir-3186, hsa-mir-221, hsa-mir-361, hsa-mir-33b, hsa-mir-646, hsa-mir-548b, hsa-mir-708, hsa-mir-29a, hsa-mir-30c-1, hsa-mir-424, hsa-mir-1302-5, hsa-mir-7-1, hsa-mir-3179-3, hsa-mir-147a, hsa-mir-185, hsa-mir-450a-2, hsa-mir-375, hsa-mir-135b, hsa-mir-567, hsa-mir-215,
hsa-mir-765, hsa-mir-374b, hsa-mir-30d, hsa-mir-675, hsa-mir-192, hsa-mir-744, hsa-mir-628, hsa-mir-485, hsa-mir-668, hsa-mir-509-2, hsa-mir-499a, hsa-mir-486-1, hsa-mir-92a-1, hsa-mir-378d-1, hsa-mir-320c-2, hsa-mir-152, hsa-mir-329-1, hsa-mir-144, hsa-mir-373, hsa-mir-542, hsa-mir-1260a, hsa-mir-193a, hsa-mir-3179-2, hsa-mir-493, hsa-mir-922,
hsa-mir-502, hsa-mir-520e, hsa-mir-591, hsa-mir-1258, hsa-mir-208a, hsa-mir-873, hsa-mir-378d-2, hsa-mir-15a, hsa-mir-363, hsa-mir-492, hsa-let-7a-2, hsa-mir-548d-2, hsa-mir-3148, hsa-mir-583, hsa-mir-525, hsa-mir-224, hsa-mir-2110, hsa-mir-32, hsa-mir-1322, hsa-mir-544a, hsa-mir-595, hsa-mir-552, hsa-mir-548a-1, hsa-mir-532, hsa-mir-655,
hsa-mir-324, hsa-mir-9-2, hsa-mir-1323, hsa-mir-513a-2, hsa-mir-635, hsa-mir-218-2, hsa-mir-494, hsa-mir-1231, hsa-mir-491, hsa-mir-320a, hsa-mir-663b, hsa-let-7b, hsa-mir-1180, hsa-mir-323b, hsa-mir-30c-2, hsa-mir-24-1, hsa-mir-935, hsa-mir-449c, hsa-mir-1224, hsa-mir-191, hsa-mir-1256, hsa-mir-1302-8, hsa-mir-128-2, hsa-mir-365b, hsa-mir-516b-1,
hsa-mir-516a-1, hsa-mir-3163, hsa-mir-93, hsa-mir-198, hsa-mir-320c-1, hsa-mir-509-3, hsa-mir-372, hsa-mir-15b, hsa-mir-1227, hsa-mir-148b, hsa-mir-103b-2, hsa-mir-421, hsa-mir-544b, hsa-mir-1302-1, hsa-mir-320b-1, hsa-mir-127, hsa-mir-524, hsa-mir-619, hsa-let-7d, hsa-mir-944, hsa-mir-153-2, hsa-mir-26a-1, hsa-mir-499b, hsa-mir-199b, hsa-mir-384,
hsa-mir-320b-2, hsa-mir-95, hsa-mir-1915, hsa-mir-582, hsa-mir-136, hsa-mir-22, hsa-mir-654, hsa-mir-222, hsa-mir-126, hsa-mir-1285-1, hsa-mir-34a, hsa-mir-146a, hsa-mir-548a-2, hsa-mir-196b, hsa-mir-570, hsa-mir-377, hsa-mir-1271, hsa-mir-128-1, hsa-mir-3151, hsa-mir-885, hsa-mir-584, hsa-mir-378c, hsa-mir-1233-1, hsa-mir-1273c, hsa-mir-378b,
hsa-mir-592, hsa-mir-155, hsa-mir-25, hsa-mir-101-1, hsa-mir-411, hsa-mir-616, hsa-mir-1296, hsa-mir-301b, hsa-mir-520h, hsa-mir-527, hsa-mir-671, hsa-mir-769, hsa-mir-548d-1, hsa-mir-1249, hsa-mir-203a, hsa-mir-449b, hsa-mir-150, hsa-mir-31, hsa-mir-526b, hsa-mir-217, hsa-mir-514a-1, hsa-mir-611, hsa-mir-514a-3, hsa-mir-1247, hsa-mir-487a,
hsa-mir-520g, hsa-mir-1233-2, hsa-mir-1302-3, hsa-mir-367, hsa-mir-302b, hsa-mir-603, hsa-mir-664a, hsa-mir-1293, hsa-mir-376b, hsa-mir-593, hsa-mir-18b, hsa-mir-500a, hsa-mir-151b, hsa-mir-622, hsa-mir-520b, hsa-mir-186, hsa-mir-451a, hsa-let-7a-3, hsa-mir-346, hsa-mir-369, hsa-mir-154, hsa-mir-34c, hsa-mir-640, hsa-mir-550b-2, hsa-mir-196a-2,
hsa-mir-338, hsa-mir-216b, hsa-mir-30b, hsa-mir-139, hsa-mir-100, hsa-mir-596, hsa-mir-362, hsa-mir-129-2, hsa-mir-335, hsa-mir-4257, hsa-mir-490, hsa-mir-142, hsa-mir-133a-1, hsa-mir-517a, hsa-mir-323a, hsa-mir-512-1, hsa-mir-941-1, hsa-mir-539, hsa-mir-1229, hsa-mir-510, hsa-mir-378i, hsa-mir-329-2, hsa-mir-148a, hsa-mir-941-3, hsa-mir-3196,
hsa-mir-23a, hsa-mir-1181, hsa-mir-205, hsa-mir-135a-1, hsa-mir-200c, hsa-mir-938, hsa-mir-508, hsa-mir-153-1, hsa-mir-24-2, hsa-mir-662, hsa-mir-194-2, hsa-mir-2355, hsa-mir-624, hsa-mir-188, hsa-mir-488, hsa-mir-1290, hsa-mir-557, hsa-mir-519a-1, hsa-mir-206, hsa-mir-518f, hsa-mir-29b-1, hsa-mir-615, hsa-mir-16-2, hsa-mir-1275, hsa-mir-325,
hsa-mir-660, hsa-mir-92b, hsa-mir-1302-7, hsa-mir-298, hsa-mir-212, hsa-mir-519d, hsa-mir-184, hsa-mir-1305, hsa-mir-432, hsa-mir-661, hsa-mir-181d, hsa-mir-302c, hsa-mir-378f, hsa-mir-10b, hsa-mir-489, hsa-mir-523, hsa-mir-515-1, hsa-mir-96, hsa-mir-1909, hsa-mir-495, hsa-mir-1286, hsa-mir-181b-2, hsa-mir-561, hsa-mir-7-2, hsa-mir-145,
hsa-mir-638, hsa-mir-652, hsa-mir-516b-2, hsa-mir-487b, hsa-mir-1301, hsa-mir-650, hsa-mir-3179-1, hsa-mir-196a-1, hsa-mir-648, hsa-mir-1245a, hsa-mir-1972-1, hsa-mir-190b, hsa-mir-20b, hsa-mir-143, hsa-mir-520a, hsa-mir-7-3, hsa-mir-518e, hsa-mir-1-2, hsa-mir-130b, hsa-mir-195, hsa-mir-1302-4, hsa-mir-636, hsa-mir-204, hsa-mir-26a-2, hsa-mir-19b-1,
hsa-mir-132, hsa-mir-501, hsa-mir-202, hsa-mir-182, hsa-mir-200a, hsa-mir-1469, hsa-mir-214, hsa-mir-302e, hsa-mir-1179, hsa-mir-92a-2, hsa-mir-19b-2, hsa-mir-1236, hsa-mir-874, hsa-mir-105-1, hsa-mir-16-1, hsa-mir-26b, hsa-mir-1287, hsa-mir-410, hsa-mir-507, hsa-mir-564, hsa-mir-138-1, hsa-mir-376a-2, hsa-mir-423, hsa-mir-520d, hsa-mir-641,
hsa-mir-1184-1, hsa-let-7a-1, hsa-mir-574, hsa-mir-577, hsa-mir-617, hsa-mir-520f, hsa-mir-199a-2, hsa-mir-99b, hsa-mir-181a-2, hsa-mir-29b-2, hsa-mir-518a-1, hsa-mir-19a, hsa-mir-106b, hsa-mir-484, hsa-let-7g, hsa-mir-627, hsa-mir-513a-1, hsa-mir-614, hsa-mir-187, hsa-mir-630, hsa-mir-455, hsa-mir-519b, hsa-mir-30e, hsa-mir-1471, hsa-let-7f-1,
hsa-mir-10a, hsa-mir-137, hsa-mir-647, hsa-mir-513b, hsa-mir-216a, hsa-mir-637, hsa-mir-522, hsa-mir-3130-2, hsa-mir-337, hsa-mir-342, hsa-mir-320d-1, hsa-mir-933, hsa-mir-181a-1, hsa-mir-21, hsa-mir-632, hsa-mir-1207, hsa-mir-642b, hsa-mir-140, hsa-mir-345, hsa-mir-429, hsa-mir-512-2, hsa-mir-223, hsa-mir-2861, hsa-mir-218-1, hsa-mir-200b,
hsa-mir-760, hsa-mir-1228, hsa-mir-125b-2, hsa-mir-103a-2, hsa-mir-448, hsa-mir-3940, hsa-mir-190a, hsa-mir-326, hsa-mir-340, hsa-mir-600, hsa-mir-1297, hsa-mir-376c, hsa-mir-302f, hsa-mir-1302-6, hsa-mir-378h, hsa-mir-99a, hsa-mir-409, hsa-mir-1302-2, hsa-mir-122, hsa-mir-1183, hsa-mir-1303, hsa-mir-379, hsa-mir-378e, hsa-mir-942, hsa-mir-9-1,
hsa-mir-339
